# Hox cluster IV (M17.3)

Organism: Homo sapiens
Source: Blood transcription modules (Li and others, 2014)

Genes (10):
- HOXA11 (homeobox A11)
- HOXA4 (homeobox A4)
- HOXA5 (homeobox A5)
- HOXA9 (homeobox A9)
- HOXB2 (homeobox B2)
- HOXB4 (homeobox B4)
- HOXB5 (homeobox B5)
- HOXB6 (homeobox B6)
- HOXB7 (homeobox B7)
- HOXB9 (homeobox B9)
